Microcephaly MP:0000433
Mus musculus, Enrichr library MGI Mammalian Phenotype Level 4 2024

Set type: genes associated with a phenotype
Resource: http://www.informatics.jax.org/

Genes (121):
Actg1 Acvrl1 Apaf1 Apbb2 Arhgef2 Aspm Bcor Bnc2 Cask Cdk5rap2 Cep135 Cep55 Cep63 Cep97 Chmp1a Chrd Clp1 Cnnm2 Col2a1 Ctnnb1 Cwc22 Dbn1 Dctn5 Dkk1 Dlg5
Dnm1 Donson Dyrk1a Elp2 Eng Evc2 Eya1 Foxh1 Foxn3 Frs2 Gabpa Gjb3 Gli2 Hes1 Hesx1 Huwe1 Itgav Kif14 Kif20b Klf2 Krt14 Lgi4 Lias Lmnb1 Map3k3
Map3k7 Marcks Mbd6 Mcph1 Med1 Mesp1 Atr Mthfd1l Myb Nalcn Ncaph2 Nipbl Nxn Otulin Otx2 Pah Pccb Pcnt Pds5b Pex2 Pgap1 Pnkp Ppil1 Prickle1 Prrx1
Ptprj Ranbp1 Rbbp4 Rbm22 Rnf10 Rps6ka6 Ryk Satb2 Scx Sfn Shh Slc1a4 Slc25a19 Smad2 Smarca4 Snai2 Son Sptan1 Ssbp3 Sufu Svbp Tbr1 Tcf4 Tcof1 Tctn1
Tgif1 Tmem161b Tmem67 Trappc9 Ttc21b Ttn Tubg1 Tubgcp4 Ubr2 Ufsp2 Vcp Wdr11 Wdr62 Xpo1 Xpo5 Zc3h11a Zc3h4 Zfp414 Zfp503 Zic2 Zic5
